Organism: Homo sapiens
Source: miEAA, NPInter mature

microRNAs (16):
- hsa-miR-132-3p
- hsa-miR-134-5p
- hsa-miR-135b-5p
- hsa-miR-138-2-3p
- hsa-miR-21-3p
- hsa-miR-212-5p
- hsa-miR-3118
- hsa-miR-3139
- hsa-miR-382-5p
- hsa-miR-425-5p
- hsa-miR-4676-3p
- hsa-miR-489-3p
- hsa-miR-494-3p
- hsa-miR-590-3p
- hsa-miR-758-3p
- hsa-miR-9-5p

microRNA set: NONHSAG015446
